# regulation of JUN kinase activity

Organism: Mus musculus
Source: miEAA, miRPathDB GO Biological process mature

microRNAs (1):
- mmu-miR-33-5p
